Organism: Drosophila melanogaster
Source: Gene Ontology annotations
Aspect: biological process
Evidence codes: IBA biological aspect of ancestor; IMP mutant phenotype

Genes annotated directly (4):
- Acf (ATP-dependent chromatin assembly factor large subunit): involved in, IBA
- Cdc7 (Cdc7 kinase): involved in, IMP PMID:25451925
- chif (chiffon): involved in, IMP PMID:25451925
- PCNA (Proliferating cell nuclear antigen): involved in, IMP PMID:10747065

Complexes and other annotated entities (1):
- PCNA homotrimer: involved in, IMP PMID:10747065

Further genes annotated to more specific terms (10):
CG31612 E2f1 larp mtSSB Ntan1 otu pn PolE2 ssp SuUR

GO term: positive regulation of DNA replication
Any process that activates or increases the frequency, rate or extent of DNA replication.
Identifier: GO:0045740
Synonyms: up regulation of DNA replication; up-regulation of DNA replication; upregulation of DNA replication
Parent terms: is a regulation of DNA replication; is a positive regulation of DNA metabolic process
Regulates: positively regulates DNA replication
Child terms with annotated genes: positive regulation of DNA-templated DNA replication (11)
